Organism: Homo sapiens
Source: DSigDB
Evidence: text mining of abstracts

Genes named with it (1):
- CYREN (cell cycle regulator of NHEJ): PMID 22608949, 21755329, 22321359, 22107803, 23074393, 23074392

Compound: THALLIUM
